regulation of cytosolic calcium ion concentration
Homo sapiens, Gene Ontology annotations

Any process involved in the maintenance of an internal steady state of calcium ions within the cytosol of a cell or between the cytosol and its surroundings.

Identifier: GO:0051480
Synonyms: calcium ion homeostasis in cytosol; cytosolic calcium ion concentration regulation; regulation of calcium ion concentration in cytosol
Parent terms: is a intracellular calcium ion homeostasis
Child terms with annotated genes: regulation of presynaptic cytosolic calcium ion concentration (16); regulation of postsynaptic cytosolic calcium ion concentration (8)
Aspect: biological process
Evidence codes: IBA biological aspect of ancestor; IDA direct assay; IEA electronic annotation; IGI genetic interaction; IMP mutant phenotype; ISS sequence or structural similarity; NAS non-traceable author statement

Genes annotated directly (24):
- ATP2B1 (ATPase plasma membrane Ca2+ transporting 1): involved in, IDA PMID:18029012; IBA; IEA
- ATP2B2 (ATPase plasma membrane Ca2+ transporting 2): involved in, IMP PMID:17234811; IBA; IEA
- ATP2B3 (ATPase plasma membrane Ca2+ transporting 3): involved in, IDA PMID:18029012; IBA; IEA
- BOK (BCL2 family apoptosis regulator BOK): involved in, IEA
- CALCA (calcitonin related polypeptide alpha): involved in, IDA PMID:9685362; IBA
- CAV1 (caveolin 1): involved in, IDA PMID:19052258; IBA
- CDH23 (cadherin related 23): involved in, IMP PMID:17234811
- CNGB1 (cyclic nucleotide gated channel subunit beta 1): involved in, IEA
- F2 (coagulation factor II, thrombin): involved in, IDA PMID:19052258
- HCRTR1 (hypocretin receptor 1): involved in, IDA PMID:26950369; IEA
- HCRTR2 (hypocretin receptor 2): involved in, IDA PMID:26950369; IEA
- HRC (histidine rich calcium binding protein): involved in, IGI with UniProtKB:B9EIW1 (occurs in regular ventricular cardiac myocyte) PMID:24125847
- ITPR1 (inositol 1,4,5-trisphosphate receptor type 1): involved in, ISS; IEA
- MYH7B (myosin heavy chain 7B): involved in, IEA
- PLN (phospholamban): involved in, IDA PMID:19708671
- RYR2 (ryanodine receptor 2): involved in, ISS; IEA
- SLC35G1 (solute carrier family 35 member G1): involved in, IMP PMID:22084111; IBA
- SLC8A2 (solute carrier family 8 member A2): acts upstream of or within, ISS (occurs in CA1 field of hippocampus; part of response to ischemia; occurs in hippocampal neuron; part of neuron cellular homeostasis)
- SLC8B1 (solute carrier family 8 member B1): involved in, IMP PMID:20018762; IEA
- TMEM178A (transmembrane protein 178A): involved in, ISS; IBA; IEA
- TRPC1 (transient receptor potential cation channel subfamily C member 1): involved in, IDA PMID:19052258; NAS PMID:22157757; IBA
- TRPC4 (transient receptor potential cation channel subfamily C member 4): involved in, NAS PMID:22157757; IBA
- TRPC5 (transient receptor potential cation channel subfamily C member 5): involved in, NAS PMID:22157757; IBA
- YWHAE (tyrosine 3-monooxygenase/tryptophan 5-monooxygenase activation protein epsilon): involved in, IDA PMID:18029012

Genes annotated directly: involved in, ISS (6):
- ADCY8 (adenylate cyclase 8)
- CLN3 (CLN3 lysosomal/endosomal transmembrane protein, battenin)
- FZD9 (frizzled class receptor 9)
- GPER1 (G protein-coupled estrogen receptor 1)
- RYR1 (ryanodine receptor 1)
- TUNAR (transmembrane neural differentiation associated intracellular calcium regulator)

Genes annotated directly: involved in, IBA (9):
CAV3, CAV2, ASPH, TRPC7, TMEM64, TRPC6, CALCB, ATP2B4, TRPC3

Shown not to apply (1):
- WBP2NL (WBP2 N-terminal like): involved in, IDA PMID:26116451

Complexes and other annotated entities (5):
- Short transient receptor potential channel complex, TRPC1-TRPC5 variant: involved in, NAS PMID:22157757
- Short transient receptor potential channel complex, TRPC4 variant: involved in, NAS PMID:22157757
- Short transient receptor potential channel complex, TRPC5 variant: involved in, NAS PMID:22157757
- Short transient receptor potential channel complex,TRPC1-TRPC4 variant: involved in, NAS PMID:22157757
- Short transient receptor potential channel complex,TRPC1-TRPC4-TRPC5 variant: involved in, NAS PMID:22157757

Further genes annotated to more specific terms (19):
- ADORA1 (adenosine A1 receptor)
- CACNA1A (calcium voltage-gated channel subunit alpha1 A)
- CACNA1D (calcium voltage-gated channel subunit alpha1 D)
- CACNB2 (calcium voltage-gated channel auxiliary subunit beta 2)
- CACNB4 (calcium voltage-gated channel auxiliary subunit beta 4)
- CALB1 (calbindin 1)
- CALB2 (calbindin 2)
- CNR1 (cannabinoid receptor 1)
- GRID2IP (Grid2 interacting protein)
- KCNH1 (potassium voltage-gated channel subfamily H member 1)
- NPY (neuropeptide Y)
- OSBPL2 (oxysterol binding protein like 2)
- P2RX1 (purinergic receptor P2X 1)
- P2RY1 (purinergic receptor P2Y1)
- SLC8A3 (solute carrier family 8 member A3)
- SV2B (synaptic vesicle glycoprotein 2B)
- SYNPO (synaptopodin)
- TSPOAP1 (TSPO associated protein 1)
- WNT5A (Wnt family member 5A)
